# toll-like receptor TLR1:TLR2 signaling pathway

Organism: Macaca mulatta
Source: Gene Ontology annotations
Aspect: biological process
Evidence codes: IEA electronic annotation

The series of molecular signals initiated by a ligand binding of a heterodimeric TLR1:TLR2 complex, followed by transmission of the signal by the activated receptor, and ending with the regulation of a downstream cellular process, e.g. transcription.

Genes annotated directly: involved in, IEA (4):
SCIMP, TIRAP, TLR1, TLR2

Identifier: GO:0038123
Synonyms: TLR2:TLR1 signaling pathway; toll-like receptor TLR1:TLR2 signalling pathway
Parent terms: is a toll-like receptor signaling pathway
